Organism: Homo sapiens
Source: DisGeNET, all sources
Class: Disease or Syndrome

Score 0.3 or more (2):
- TNF (tumor necrosis factor)
- TET2 (tet methylcytosine dioxygenase 2)

Score 0.1 to 0.3 (11):
PTEN, BMPR1A, COL7A1, CP, FANCB, HLA-DRB1, MMP1, RARA, TBXAS1, GREM1, DDX41

Score below 0.1, mostly text-mined (327):
MTX1, IL6, CRP, TPO, SF3B1, ESR1, GCG, PRTN3, TP53, ZBTB16, FOXP3, CD34, CRYGD, EPO, GLP1R, HLA-DPB1, IL17A, JAK2, PML, EHMT1, ZGLP1, CDKN2A, CRABP2, DMD, IL3,
IL4, TGFB1, BEST1, PRAM1, RBM45, NAT2, ABCB7, ACTB, PARP1, ALDH1A1, RUNX1, CD14, CDKN2B, CCR6, CSF3, CYP26A1, F2R, IL1B, CXCL8, IL10, KIT, LTA, MMP3, MPO, ABCB1,
RARS1, RB1, RBP2, TGM2, THPO, UQCRFS1, FADD, XPR1, CNTRL, CDC42EP1, TBC1D9, TMEM158, CHD7, DERL1, FTMT, ACHE, ACR, ACTA2, AFP, ALAS2, ALB, ALDH1A3, ALOX5, ALPP, APC,
APOE, KLK3, FAS, AR, ATHS, ATOH1, BCHE, CCND1, BCL2, BMP2, BMP4, BSG, BTK, TSPO, C3, CBL, CD59, CD79B, CDK1, CDC42, CDK2, CDKN2D, CCR7, CLDN7, CRABP1,
CREBBP, CSF1, CSF1R, CSF2, CTRB1, CYBA, CYBB, CYP1A2, CYP2E1, CD55, NQO1, DNASE1L3, DNMT1, DRD2, ATN1, LPAR1, EIF4G1, EPAS1, EPHB2, MECOM, F9, FGF4, FHL1, FLT3, FOS,
FOSB, FUT4, GATA2, KAT2A, GDNF, GJA1, GLB1, GRIA1, GRN, GSTM1, MSH6, GYPA, GYPB, GYPE, HDC, HLA-C, HLA-DPA1, HLA-DRB3, HLA-DRB4, HOXB2, HOXD4, HOXD9, HRAS, HSPA1A, HSPA1B,
HSPD1, ID1, IFI27, IFNG, IGFBP5, IL1A, IL1RN, IL2, IL2RA, IL5, IL7, IL9, IL18, ISG20, ITGAE, ITIH1, JUN, JUNB, JUND, KLRB1, KRT5, LEP, LOX, LOXL2, LTB,
MBL2, FOXO4, MOBP, MUC4, MYCN, GADD45B, YBX1, PCSK6, PAFAH1B1, SERPINE1, PAK1, PDE4D, PIGR, PIK3CA, PIK3CB, PIK3CD, PIK3CG, PITX2, POLD1, PPARG, PKN1, MAPK1, MAPK3, MAP2K7, PROP1,
PSEN1, PSMD9, RAC1, RARG, REG1A, RET, RXRA, S100A4, SCD, CCL2, CX3CL1, SHH, SLC5A5, SLPI, SMS, TRIM21, STAT5B, TAGLN, TBX1, TBX5, TRBV20OR9-2, CRIPTO, CRIPTO3, TERT, NR2F1,
TGFA, TGIF1, TNFRSF1B, TRAF1, TRAF2, TXNRD1, TYMS, VDR, VEGFA, VIP, YWHAE, CXCR4, FOSL1, CDR3, NCOA3, PPM1D, TNFSF11, STC2, HSD17B6, NCOA1, TNFRSF11A, GGH, ALDH1A2, CLDN1, LRAT,
IL32, ADIPOQ, AIM2, CHST3, GDF15, CLOCK, MARF1, IRX5, KLF2, NOD1, MYBBP1A, ZNRD2, CXCL13, CD226, DCTN6, TNFSF13B, CCL27, RAB40B, PADI4, ATRNL1, PTPN22, FGF21, PELP1, PDLIM3, BMP10,
G0S2, IL21R, IL22, MBL3P, SOST, TMED7, RASL12, WT1-AS, IL23A, CYCS, TREM1, SAMD9, NAT10, CYP26B1, RETN, REXO1, HAMP, IL21, HPSE2, STRA6, AGBL2, ASRGL1, EFHC2, GDPD5, USP42,
TSLP, MTDH, ZFP42, IL34, TMPRSS6, ASXL1, NLRP6, COPD, ILDR1, TICAM2, MIR10A, MIR126, MIR221, MIR29B1, MIR29B2, MIR34A, MIR148B, NCF1, MIR421, MIR642A, TMED7-TICAM2, OCLN, MIR6785, LINC02605, H3P13,
H3P23, H3P10

Disease: Refractory anemias
UMLS: C0002893
